Organism: Homo sapiens
Source: Harmonizome dataset Pathway Commons Protein-Protein Interactions
Set type: interacting protein
Association: protein-protein associations from low-throughput or high-throughput protein-protein interaction data
Measurement: association by data aggregation

Genes (311):
NPR1, CNOT11, FAF2, ALPK3, ERP44, CEP55, DNAJB12, KIF12, KMT2A, HSPB1, SACS, DHX58, PRRC2A, HK1, SLC25A10, MAP3K7, USP10, RAG1, AGK, DENND6B, GEMIN5, TRAK1, TRABD2A, UQCRFS1, ZBTB18,
CALCOCO2, IGF2BP2, CPSF2, LOX, PDHA2, IL16, HADHB, MATN4, CENPV, POLG, MAGI1, AHNAK2, NRDC, RAD50, TPH1, ABCB1, DIP2B, PDS5B, ACACB, HSD17B4, MCTP2, GPR158, ZNF740, SDF4, RBM39,
FERMT3, ADNP, SBNO2, LBX2, SPATA31H1, ZNF354B, EP400, PHF6, PML, PPA2, DPM1, FRMPD4, ERBIN, AIFM2, TBL2, HIRA, MAX, SMARCA5, MAP3K1, BRWD1, ATM, PRR11, OTUD4, KARS1, PHF20,
ZNF106, KIF20B, EHHADH, RRP1B, H2AC4, TUBB3, MYC, CDV3, ATP5F1C, WDFY3, H2BC14, KIAA0319, ATP5PO, ZC3H7B, SIPA1L3, ABRA, AP4B1, CKAP4, ARID4B, RPS2, CFAP91, IL1B, PLA2G4A, HOXB5, ETV3,
NCOR1, GFPT1, NOMO2, FN1, ZC3H18, ABCA1, MED12L, LGALS7B, PALD1, TUBA4A, SMYD4, GTF3C4, MAP3K5, SUCLG1, RPS27L, SQOR, ZNF541, XKRX, MYO18A, KALRN, DYNLRB1, CTR9, CBFB, PSMA3, ACTC1,
CDK5RAP2, BUB1, TMEM131L, H2AZ1, HOXA10, PPIP5K2, FOSL2, ARG1, IMMT, CCM2L, MYO1D, INSM1, MRTFA, SHANK2, TDG, SEC11C, DDX51, ARID5B, SNRPD2, PPP2R3B, LIMS1, FRMD6, MFHAS1, GABRR1, CDC26,
RBFA, FOXC2, MRGBP, SMAD1, CROCC, ST6GALNAC6, PTBP1, ARFGAP1, SGO2, BAHCC1, BPTF, PREX2, RPP30, BICRA, PRG4, CLEC11A, TRPM1, MIDEAS, DUSP15, FZR1, MCF2L2, H3-3A, YAF2, XYLT1, RIMS2,
RPS16, SERPINH1, CEP170, USP36, FANCM, PCBP2, MAGEB10, TUFM, ADAMTS20, UBA1, TEX2, CALD1, FLNA, DDX47, FAM117B, ZZEF1, KANK2, LCN12, MRPL14, SHE, TAF2, SDHA, NAV3, PRKAR1B, MTRF1,
ZNF586, GSK3B, RALGAPA1, SMC6, RUNX2, LRP1B, TNS2, SMTN, CNTN5, RBM10, QPCTL, DNAH8, OBSCN, KCNG3, ZFHX3, PADI2, AJAP1, POLR3A, PKM, PLOD2, RFX7, LUZP1, DDX24, ANLN, H1-1,
AHNAK, ETV6, PFDN2, CSF1, TENM2, NUP98, CLSTN1, CHAF1B, ATP6V1D, TRRAP, ABCA9, SETX, PSMD2, MCM4, CSMD2, PGD, HCFC2, NPTX2, SUCLG2, OPHN1, JUN, POP4, PSMC1, EPC1, RPS21,
MUC3A, NFIL3, ZBTB40, RRM1, KLF10, NCOR2, SNRPF, PDLIM4, WIPF1, FZD10, DYNC1LI1, RBFOX2, BRD10, MAP7D1, MAP1A, DENND3, MIB1, USP48, RPRD2, TMPRSS11A, RPL26L1, CYBA, PITX2, RAB11FIP5, NAIP,
SAMD9L, CACNA1G, SH3RF1, TNR, C4A, TNFRSF18, DACT1, MUC5AC, CDC42EP1, LGALS1, FASTKD1, SNX19, CNOT4, TNPO1, NPC1L1, ZNF703, PLEKHH1, UBTF, TXN, SYNE1, CTBP1, TRAP1, UBA52, AGPAT1, TPP1,
ITGAL, DIRAS2, CFL1, CAVIN3, CYP2U1, TUBB6, ACACA, RUNX1, EXOSC1, HNRNPC, ELFN1

Gene list: MAST4
microtubule associated serine/threonine kinase family member 4. This gene encodes a member of the microtubule-associated serine/threonine protein kinases. The proteins in this family contain a domain that gives the kinase the ability to determine its own scaffold to control the effects of their kinase activities. Alternative splicing results in multiple transcript variants encoding different isoforms. [provided by RefSeq, Mar 2014] (NCBI Entrez Gene Database, 375449)
Link: http://www.ncbi.nlm.nih.gov/gene/375449
